Disease: familial erythrocytosis 7
Species: Xenopus tropicalis
Database: Alliance of Genome Resources disease annotations
Description: A primary polycythemia characterized by high oxygen affinity hemoglobin and compensatory polycythemia that has material basis in heterozygous mutation in either the HBA2 or HBA1 gene on chromosome 16p13.3.
Identifier: DOID:0111631
Synonyms: alpha-globin type erythrocytosis; alpha-globin type polycythemia; ECYT7; ERYTHROCYTOSIS 7
Parent terms: is a primary polycythemia
Evidence codes: IEA electronic annotation

Associated genes (1):
- hba1 (hemoglobin subunit alpha 1): implicated via orthology, IEA based on HBA1 (Hsa), HBA2 (Hsa)
